Gene list: Osseous Ankylosis
Species: Homo sapiens
Database: Harmonizome dataset DisGeNET Gene-Disease Associations
Link: https://www.disgenet.org/browser/0/1/0/C0332790
Set type: disease
Association: gene-disease associations curated from genetic association studies
Measurement: genetic association by data aggregation from genome-wide association and other genetic association studies

Genes (10):
RIPK4, SMOC1, EXT2, ATP7A, MMP9, IL17A, PTH1R, ACVR1, PPM1A, EXT1
